Organism: Macaca mulatta
Source: Gene Ontology annotations
Aspect: molecular function
Evidence codes: IBA biological aspect of ancestor; IEA electronic annotation

Genes annotated directly (1):
- GANAB (glucosidase II alpha subunit): enables, IEA; IBA

GO term: glucan 1,3-alpha-glucosidase activity
Catalysis of the hydrolysis of terminal (1->3)-alpha-D-glucosidic links in 1,3-alpha-D-glucans.
Identifier: GO:0033919
Parent terms: is a alpha-glucosidase activity
